Organism: Homo sapiens
Source: DGIdb

Targets (12):
- ALDH1A1 (aldehyde dehydrogenase 1 family member A1): DTC
- ALOX15 (arachidonate 15-lipoxygenase): DTC
- GSR (glutathione-disulfide reductase): NCI
- HEXB (hexosaminidase subunit beta): NCI
- HSD17B10 (hydroxysteroid 17-beta dehydrogenase 10): DTC
- IL18 (interleukin 18): NCI
- IL2RA (interleukin 2 receptor subunit alpha): NCI
- MPST (mercaptopyruvate sulfurtransferase): NCI
- NTRK1 (neurotrophic receptor tyrosine kinase 1): NCI
- NTRK3 (neurotrophic receptor tyrosine kinase 3): NCI
- PRKAA1 (protein kinase AMP-activated catalytic subunit alpha 1): NCI
- TSHB (thyroid stimulating hormone subunit beta): NCI

Compound: THYROXINE
